Organism: Homo sapiens
Source: DSigDB
Evidence: kinase inhibitor profiling, GSK panel

Targets (7):
- CSF1R (colony stimulating factor 1 receptor): 4.66% of control activity at 1uM
- KIT (KIT proto-oncogene, receptor tyrosine kinase): 9.42% of control activity at 1uM; 11.64% of control activity at 1uM
- MUSK (muscle associated receptor tyrosine kinase): 10.74% of control activity at 1uM
- NTRK1 (neurotrophic receptor tyrosine kinase 1): 5.88% of control activity at 1uM
- NTRK2 (neurotrophic receptor tyrosine kinase 2): 13.62% of control activity at 1uM
- NTRK3 (neurotrophic receptor tyrosine kinase 3): 12.64% of control activity at 1uM
- PDGFRA (platelet derived growth factor receptor alpha): 9.49% of control activity at 0.1uM; 5.13% of control activity at 1uM; 4.03% of control activity at 1uM

Compound: GW795486X
